mitotic DNA replication checkpoint (GO:0033314)
Caenorhabditis elegans, WormEnrichr library GO Biological Process AutoRIF Predicted zscore

Set type: genes predicted for the term from their co-expression with genes already linked to it

Genes (200):
orc-1, W03C9.2, bmk-1, T07C4.3, pid-4, snpc-4, sun-1, R144.10, ari-1.4, slfl-3, ctnb-1, C16C8.16, brf-1, wdr-5.3, smgl-2, hcp-4, cku-70, sna-2, herd-1, mtr-4, klp-19, egc-2, bath-14, icp-1, rod-1,
met-2, bath-21, ima-1, T26A5.2, rfc-3, dut-1, fcd-2, orc-4, ulp-1, C17G10.1, mes-4, F57C9.4, sep-1, smc-4, pold-1, isw-1, shq-1, tdpt-1, nop-1, C27F2.7, B0001.2, ctf-4, M116.5, K12D12.5, pig-1,
T24D1.2, him-17, coh-4, K11H3.4, npp-6, ztf-1, F52C6.3, wrn-1, K05C4.4, mcm-4, dnsn-1, npp-5, pid-5, pole-1, npp-15, nasp-2, bath-7, F55A11.4, pgl-2, bath-34, C30G12.6, C18H2.2, rad-50, duo-3, cec-6,
smc-5, dna-2, Y110A7A.9, msh-6, set-5, btf-1, R11D1.1, Y37H2A.18, F52C6.2, zim-3, F41G3.6, wago-1, rtel-1, Y57A10A.1, aptf-3, F54D10.4, eri-1, bath-12, W05F2.6, ego-1, bath-1, mcm-10, memi-1, mus-101, dscc-1,
cas-2, ani-1, htp-3, hrpk-2, nyn-1, C44E4.5, set-24, syp-5, mre-11, Y53C10A.1, Y43E12A.3, fbxa-107, rga-3, Y57A10A.7, mcm-3, R119.1, cyk-4, npp-10, heri-1, fem-3, tim-1, C50B6.3, tpp-2, fbxa-206, tbc-2,
lin-54, secs-1, ddx-19, parn-1, Y119C1A.1, mbtr-1, hsr-9, snpc-1.2, gld-3, unc-59, dom-3, lex-1, lotr-1, polq-1, citk-2, F46B6.5, rcor-1, apc-1, efl-1, H04D03.2, sin-3, H31G24.3, nefr-1, zen-4, glh-3,
ythc-2, cep-1, spd-5, bath-2, plk-1, msh-2, dsb-2, scc-1, rrf-3, mip-1, Y57A10A.4, him-1, pigg-1, rpap-2, mip-2, glp-1, mut-7, aspm-1, hpo-40, hira-1, F56D2.2, rad-51, C28A5.1, drp-1, dcr-1,
coh-3, aap-1, C16C8.12, rpb-3, gon-4, D2030.8, zyg-9, drsh-1, rmh-1, klc-1, duo-1, gldr-2, wee-1.3, msh-5, C13G5.2, smc-6, fbxa-198, C08F8.3, bath-11, ccep-97, slx-1, pash-1, F52B5.2, C49F5.6, ints-7
